Set: intermediate stratum of r1BI
Species: Mus musculus (genes given as human orthologs)
Database: Harmonizome dataset Allen Brain Atlas Adult Mouse Brain Tissue Gene Expression Profiles
Set type: tissue
Association: gene-tissue associations by differential expression of gene across tissues
Measurement: gene expression by in situ hybridization

High expression (214):
PTGER2, TSHR, ANKK1, RRAGA, FEN1, PAQR5, TRIM7, PLCXD3, PRDX2, TONSL, TFF3, SPSB2, TTC23L, S100A9, PPARGC1A, ARMCX6, NPAS1, REG3A, ASPSCR1, ITPKC, CHIC2, VIPR2, ASB1, PALS1, LRRC69,
TRIM40, EHF, CAMP, SLC40A1, RNF111, KRT4, CDC6, MBD5, STAU2, SPX, DBX1, EFCAB11, SPATA33, SGO1, VEGFD, EYA3, PMS1, TEDDM1, CAND1, TMIGD1, WDR11, EEF1E1, TGFBR2, MRPS33, IL22RA1,
SLC23A3, CCDC51, COPZ2, UTS2R, CASP9, AP1M2, SLC10A2, TET2, AMTN, GTF3C6, HEXD, MITD1, FNDC8, FKBP11, SUN3, PGGHG, PAFAH1B3, RNF220, BBS5, ARMC6, TEX35, TMPRSS12, NYX, ANKRD17, RIDA,
MMP23B, RBPJ, PPEF1, DPM2, FYTTD1, BLOC1S6, DES, SLC6A2, HPF1, NDOR1, TMEM65, PIGQ, PDE6B, EXD1, CLEC5A, NAPSA, STAT2, TTF2, VAV2, RAB33B, MAPK8IP1, EPB41L4A, ZNF384, SPEM1, GJB3,
CRYGD, ZCRB1, MTHFD1L, USP39, CCDC158, LEO1, MMP12, NANOS3, KDM2B, USPL1, LLGL1, NOX3, MID1, MTRFR, HAO1, NPC1, SLC4A9, CPEB2, SLC35G2, CLDN22, TAF4, ZNHIT1, CLRN3, COX18, DOK7,
ZDHHC12, DNAJC27, PPP2R2D, MYOF, STC2, FANCM, SEC24A, ATP8B1, FASTKD1, SUSD1, BATF, TTC9C, OR4Q3, FREY1, EPG5, RETSAT, GSDME, MYL2, WNT2, ASB14, CHRAC1, SAT2, EN1, GTF2A1L, PLXNA1,
KLHL18, TMEM252, RBM3, DGCR2, EDN3, IARS2, MTO1, ADPRM, ALDH1A1, E4F1, MED30, CRIP3, RNF113A, SMYD5, FOXA1, IFNG, GSTM1, TRNT1, IGSF10, CFAP95, ATAD3A, IL20RA, IDI1, CYSRT1, TRMO,
YARS1, SPDEF, RLIM, ICE2, GPC5, HMCES, IFIT2, FRMD8, OSGIN2, MIX23, PRR18, MRPL18, CCDC124, OR52L1, GUCY2C, DOCK11, ATRAID, TICRR, TNKS, KCNJ1, C19orf81, FSIP2, TAS2R16, PNKP, TPH2,
THOC7, LIX1, VN1R4, ANKS3, SLC6A3, WDR25, NUBP1, IRX4, CLK3, DTX3L, TOMM22, SCN4A, BCL2L1, CREBRF

Low expression (201):
CLDN19, MNMIP1, PRELID2, LPAR5, SERPINB9, AQR, SULT1B1, C6orf15, HS1BP3, TTR, GPR15, P2RY1, FBXO6, RAB3D, RDH5, COX7A1, ARID5A, SLC66A1, KMO, SLC16A7, CCDC121, SPIC, DPEP1, CA13, NRTN,
HABP2, XKR8, TICAM1, OBP2B, CTDSP1, SHBG, CCDC182, IL18, SLAMF9, MTHFS, TXNDC2, ISLR, FMO5, ATAD2, CDKN2AIP, CNOT8, ADAM20, UGT2B7, RETN, SLURP1, SERPINA10, CRYZ, SPAM1, AQP7, SLC44A4,
ANTXRL, PLPPR1, CFAP96, SCUBE3, CCL2, CIMAP1C, ZNF608, FAM162B, DSC3, B3GALT2, NADK, LY6G5C, HOXC12, SLC17A4, OR4E2, CPPED1, LUM, INSRR, ZBTB22, EHD2, MYL12B, MTR, CCNG1, PSMD8, TMEM221,
ZNF778, UNC5C, HLF, ZNF14, NECAP2, MKRN1, ACVR1C, ISX, CPA3, DBX2, MMP28, TSPEAR, UGT2B10, B3GNT2, ARTN, GLIPR2, HOXD13, FMN1, UCMA, HK3, MAML3, MORN2, APOBEC3B, CNKSR1, SNTA1,
PIK3R1, CTNND1, STXBP2, TP53RK, ANKDD1B, COMMD1, PNP, SCNN1A, VASH1, SPEF2, FAM110D, HTR5A, TMEM42, RAD54B, B3GNT3, LIMA1, ISLR2, MTARC2, IGFN1, C16orf95, CENPE, HES5, TICAM2, DLGAP1, DDX6,
WIPF1, IRF5, PDE6A, AXIN2, RP1L1, TRIB1, LOXL4, HIVEP2, TCP11L2, PTGES3L, KDM8, RYR1, FBXO47, HYAL3, RNFT1, PLEKHF1, VAMP7, L3MBTL3, SLC68A1, PLEC, EIF4EBP2, INHBC, NINJ2, CCDC122, RILPL2,
ZNF446, GSC2, PRDX6, GPX6, CYP3A7, NR4A3, RELN, KRT79, NLRP12, RMND5B, FGD2, ANKRD2, OR1D2, RSPO2, FBXO36, CDH17, ADAMTS15, CPED1, YAE1, PPP1R3A, ABHD17C, CINP, SLC33A2, HDC, GKN2,
SUSD6, IFI44L, SIM1, TCEANC, KSR1, PRRC1, PEBP4, GABRD, IL17RE, ECHDC2, ITGB3BP, NHLRC3, FOXO1, CLEC4A, MYBPC2, JUND, MRC2, DEGS2, RFC3, PLA2R1, ERCC8, CCDC28B, OR5AR1, GMEB2, IVNS1ABP,
ESM1
